microRNA set: UUGGCAA
Species: Sus scrofa
Database: miEAA, miRBase Seed family mature

microRNAs (1):
ssc-miR-182
